Gene list: REACTOME_INHIBITION_OF_TSC_COMPLEX_FORMATION_BY_AKT_PKB
Species: Homo sapiens
Database: MSigDB 2026.2.Hs, Reactome pathways
Description: Inhibition of TSC complex formation by AKT (PKB)
Exact source: R-HSA-165181

Members (5):
AKT3, AKT1, AKT2, TSC1, TSC2
